GO term: axonal transport of mitochondrion
Species: Rattus norvegicus
Database: Gene Ontology annotations
Description: The directed movement of mitochondria along microtubules in nerve cell axons.
Identifier: GO:0019896
Synonyms: axon transport of mitochondria
Parent terms: is a mitochondrion transport along microtubule; is a axonal transport
Child terms with annotated genes: anterograde axonal transport of mitochondrion (5); retrograde axonal transport of mitochondrion (3)
Aspect: biological process
Evidence codes: IBA biological aspect of ancestor; IEA electronic annotation; IMP mutant phenotype; ISO sequence orthology; ISS sequence or structural similarity

Genes annotated directly (12):
- Armcx3 (armadillo repeat containing, X-linked 3): acts upstream of or within, ISO | involved in, IBA
- Hdac6 (histone deacetylase 6): involved in, IMP PMID:22937007; ISO
- Hif1a (hypoxia inducible factor 1 subunit alpha): involved in, ISS; ISO
- Hsbp1 (heat shock factor binding protein 1): involved in, IEA; ISO
- Map6 (microtubule-associated protein 6): involved in, IMP PMID:28521134
- Mgarp (mitochondria-localized glutamic acid-rich protein): involved in, ISO
- Nefh (neurofilament heavy chain): involved in, ISO
- Nefl (neurofilament light chain): involved in, IEA; ISO
- Spast (spastin): involved in, ISS; ISO
- Sybu (syntabulin): involved in, IMP PMID:19828815; IBA
- Trak1 (trafficking kinesin protein 1): involved in, IMP PMID:23395375
- Uchl1 (ubiquitin C-terminal hydrolase L1): acts upstream of or within, ISO

Genes annotated directly: involved in, IBA (4):
- Armcx1 (armadillo repeat containing, X-linked 1)
- Armc10 (armadillo repeat containing 10)
- Armcx2 (armadillo repeat containing, X-linked 2)
- Armcx6 (armadillo repeat containing, X-linked 6)

Further genes annotated to more specific terms (6):
Actr10, Agbl4, Agtpbp1, Kif5a, Kif5b, Kifc2
